Organism: Arabidopsis thaliana
Source: Gene Ontology annotations
Aspect: molecular function
Evidence codes: IBA biological aspect of ancestor; IEA electronic annotation; IPI physical interaction

Genes annotated directly (1):
- MEE14 (maternal effect embryo arrest 14): enables, IPI with MED9, AT5G03220, AT5G03500 PMID:26462908; IEA; IBA

GO term: mediator complex binding
Binding to a mediator complex. The mediator complex is a protein complex that interacts with the carboxy-terminal domain of the largest subunit of RNA polymerase II and plays an active role in transducing the signal from a transcription factor to the transcriptional machinery. The Saccharomyces complex contains several identifiable subcomplexes: a head domain comprising Srb2, -4, and -5, Med6, -8, and -11, and Rox3 proteins; a middle domain comprising Med1, -4, and -7, Nut1 and -2, Cse2, Rgr1, Soh1, and Srb7 proteins; a tail consisting of Gal11p, Med2p, Pgd1p, and Sin4p; and a regulatory subcomplex comprising Ssn2, -3, and -8, and Srb8 proteins. Metazoan mediator complexes have similar modular structures and include homologs of yeast Srb and Med proteins.
Identifier: GO:0036033
Parent terms: is a protein-containing complex binding
